Organism: Homo sapiens
Source: Harmonizome dataset DGIdb Drug Targets 2026
Set type: drug
Association: protein-drug associations by data aggregation and curation
Measurement: association by data aggregation

Genes (1):
- EGFR (epidermal growth factor receptor)

Gene set: EGF
epidermal growth factor. This gene encodes a member of the epidermal growth factor superfamily. The encoded protein is synthesized as a large precursor molecule that is proteolytically cleaved to generate the 53-amino acid epidermal growth factor peptide. This protein acts a potent mitogenic factor that plays an important role in the growth, proliferation and differentiation of numerous cell types. This protein acts by binding the high affinity cell surface receptor, epidermal growth factor receptor. Defects in this gene are the cause of hypomagnesemia type 4. Dysregulation of this gene has been associated with the growth and progression of certain cancers. Alternate splicing results in multiple transcript variants.[provided by RefSeq, May 2010] (NCBI Entrez Gene Database, 1950)
Link: https://dgidb.org/results?searchType=drug&searchTerms=EGF
